Organism: Mus musculus
Source: miEAA, TransmiR Transcription factors precursor

microRNAs (304):
mmu-let-7a-2, mmu-let-7e, mmu-let-7f-2, mmu-mir-100, mmu-mir-101a, mmu-mir-101c, mmu-mir-106a, mmu-mir-1190, mmu-mir-1191b, mmu-mir-1192, mmu-mir-1198, mmu-mir-12186, mmu-mir-12191, mmu-mir-12192, mmu-mir-12201, mmu-mir-12202, mmu-mir-12203, mmu-mir-124-2, mmu-mir-1247, mmu-mir-124b, mmu-mir-125a, mmu-mir-125b-1, mmu-mir-126a, mmu-mir-128-2, mmu-mir-1291,
mmu-mir-130a, mmu-mir-132, mmu-mir-135b, mmu-mir-138-1, mmu-mir-145a, mmu-mir-152, mmu-mir-15a, mmu-mir-15b, mmu-mir-16-1, mmu-mir-16-2, mmu-mir-17, mmu-mir-182, mmu-mir-183, mmu-mir-1843a, mmu-mir-188, mmu-mir-1894, mmu-mir-1898, mmu-mir-18a, mmu-mir-18b, mmu-mir-1905, mmu-mir-1906-1, mmu-mir-1907, mmu-mir-191, mmu-mir-1931, mmu-mir-1933,
mmu-mir-1942, mmu-mir-1945, mmu-mir-1946b, mmu-mir-1947, mmu-mir-1955, mmu-mir-195a, mmu-mir-1967, mmu-mir-1968, mmu-mir-1982, mmu-mir-199a-2, mmu-mir-19a, mmu-mir-19b-1, mmu-mir-19b-2, mmu-mir-207, mmu-mir-208b, mmu-mir-20a, mmu-mir-20b, mmu-mir-212, mmu-mir-2139, mmu-mir-214, mmu-mir-219a-1, mmu-mir-219c, mmu-mir-22, mmu-mir-26a-1, mmu-mir-26a-2,
mmu-mir-26b, mmu-mir-28a, mmu-mir-290a, mmu-mir-291a, mmu-mir-291b, mmu-mir-292a, mmu-mir-293, mmu-mir-294, mmu-mir-295, mmu-mir-301a, mmu-mir-302a, mmu-mir-302b, mmu-mir-302c, mmu-mir-302d, mmu-mir-3061, mmu-mir-3063, mmu-mir-3064, mmu-mir-3067, mmu-mir-3075, mmu-mir-3083, mmu-mir-3083b, mmu-mir-3084-2, mmu-mir-3086, mmu-mir-3087, mmu-mir-3088,
mmu-mir-3094, mmu-mir-3095, mmu-mir-3097, mmu-mir-3098, mmu-mir-30c-1, mmu-mir-30d, mmu-mir-30e, mmu-mir-3101, mmu-mir-3102, mmu-mir-3108, mmu-mir-3113, mmu-mir-32, mmu-mir-322, mmu-mir-33, mmu-mir-330, mmu-mir-335, mmu-mir-339, mmu-mir-342, mmu-mir-343, mmu-mir-346, mmu-mir-3473b, mmu-mir-3473d, mmu-mir-3473g, mmu-mir-34b, mmu-mir-34c,
mmu-mir-351, mmu-mir-3547, mmu-mir-3569, mmu-mir-363, mmu-mir-367, mmu-mir-3965, mmu-mir-3967, mmu-mir-3968, mmu-mir-425, mmu-mir-449a, mmu-mir-449b, mmu-mir-449c, mmu-mir-455, mmu-mir-466q, mmu-mir-483, mmu-mir-497a, mmu-mir-503, mmu-mir-5098, mmu-mir-5112, mmu-mir-5113, mmu-mir-5114, mmu-mir-5123, mmu-mir-5125, mmu-mir-5129, mmu-mir-532,
mmu-mir-546, mmu-mir-5616, mmu-mir-5617, mmu-mir-5618, mmu-mir-5620, mmu-mir-5621, mmu-mir-5623, mmu-mir-5710, mmu-mir-598, mmu-mir-6236, mmu-mir-6241, mmu-mir-6347, mmu-mir-6349, mmu-mir-6352, mmu-mir-6374, mmu-mir-6376, mmu-mir-6380, mmu-mir-6392, mmu-mir-6394, mmu-mir-6405, mmu-mir-6409, mmu-mir-6413, mmu-mir-6418, mmu-mir-6516, mmu-mir-6537,
mmu-mir-6540, mmu-mir-670, mmu-mir-672, mmu-mir-674, mmu-mir-682, mmu-mir-6896, mmu-mir-6900, mmu-mir-6904, mmu-mir-6905, mmu-mir-6909, mmu-mir-6910, mmu-mir-6911, mmu-mir-6917, mmu-mir-6924, mmu-mir-6927, mmu-mir-6928, mmu-mir-6929, mmu-mir-693, mmu-mir-6930, mmu-mir-6931, mmu-mir-6932, mmu-mir-6934, mmu-mir-6935, mmu-mir-6937, mmu-mir-6938,
mmu-mir-6940, mmu-mir-6948, mmu-mir-6952, mmu-mir-6953, mmu-mir-6955, mmu-mir-6956, mmu-mir-6962, mmu-mir-6963, mmu-mir-6967-2, mmu-mir-6970, mmu-mir-6971, mmu-mir-6976, mmu-mir-6977, mmu-mir-6979, mmu-mir-6982, mmu-mir-6984, mmu-mir-6987, mmu-mir-6988, mmu-mir-6990, mmu-mir-6991, mmu-mir-6992, mmu-mir-6993, mmu-mir-6997, mmu-mir-6999, mmu-mir-7002,
mmu-mir-7003, mmu-mir-7004, mmu-mir-7005, mmu-mir-7006, mmu-mir-701, mmu-mir-7014, mmu-mir-7015, mmu-mir-7016, mmu-mir-7019, mmu-mir-7020, mmu-mir-7022, mmu-mir-7027, mmu-mir-7028, mmu-mir-7031, mmu-mir-7035, mmu-mir-7036a, mmu-mir-7036b, mmu-mir-7039, mmu-mir-7040, mmu-mir-7045, mmu-mir-7047, mmu-mir-7051, mmu-mir-7052, mmu-mir-7054, mmu-mir-7055,
mmu-mir-7059, mmu-mir-706, mmu-mir-7063, mmu-mir-7069, mmu-mir-707, mmu-mir-708, mmu-mir-7081, mmu-mir-7082, mmu-mir-709, mmu-mir-7116, mmu-mir-7118, mmu-mir-713, mmu-mir-719, mmu-mir-7216, mmu-mir-7220, mmu-mir-7223, mmu-mir-7225, mmu-mir-7226, mmu-mir-7227, mmu-mir-7229, mmu-mir-7231, mmu-mir-7235, mmu-mir-7237, mmu-mir-7243, mmu-mir-760,
mmu-mir-761, mmu-mir-7655, mmu-mir-7659, mmu-mir-7663, mmu-mir-7668, mmu-mir-7669, mmu-mir-7671, mmu-mir-7679, mmu-mir-7687, mmu-mir-770, mmu-mir-7a-1, mmu-mir-7b, mmu-mir-8097, mmu-mir-8100, mmu-mir-8110, mmu-mir-8114, mmu-mir-8115, mmu-mir-8120, mmu-mir-872, mmu-mir-9-2, mmu-mir-9-3, mmu-mir-92a-1, mmu-mir-92a-2, mmu-mir-935, mmu-mir-96,
mmu-mir-9768, mmu-mir-98, mmu-mir-99b, mmu-mir-9b-1

microRNA set: Otx2
